Organism: Mus musculus
Source: miEAA, GO Annotations indirect mature

microRNAs (81):
- mmu-miR-1948-3p
- mmu-miR-9-5p
- mmu-miR-290a-5p
- mmu-miR-466k
- mmu-miR-294-3p
- mmu-miR-7b-5p
- mmu-miR-3064-3p
- mmu-miR-466l-5p
- mmu-miR-466n-5p
- mmu-miR-291a-3p
- mmu-miR-466h-5p
- mmu-miR-200c-3p
- mmu-miR-31-5p
- mmu-miR-323-3p
- mmu-miR-1955-5p
- mmu-miR-882
- mmu-miR-3470b
- mmu-miR-92a-3p
- mmu-miR-466f-3p
- mmu-miR-26a-5p
- mmu-miR-467f
- mmu-miR-203-3p
- mmu-miR-291b-3p
- mmu-miR-185-5p
- mmu-miR-339-5p
- mmu-miR-3090-3p
- mmu-miR-325-3p
- mmu-miR-425-5p
- mmu-miR-15a-5p
- mmu-miR-504-5p
- mmu-miR-342-3p
- mmu-miR-466i-5p
- mmu-miR-1199-5p
- mmu-miR-297b-3p
- mmu-miR-466d-3p
- mmu-miR-20a-5p
- mmu-miR-3082-5p
- mmu-miR-343
- mmu-miR-338-5p
- mmu-miR-694
- mmu-miR-669m-5p
- mmu-miR-190a-5p
- mmu-miR-17-5p
- mmu-miR-541-5p
- mmu-miR-758-3p
- mmu-miR-466m-5p
- mmu-miR-181a-5p
- mmu-miR-129-1-3p
- mmu-miR-124-3p
- mmu-miR-1191a
- mmu-miR-200b-3p
- mmu-miR-429-3p
- mmu-miR-324-3p
- mmu-miR-329-3p
- mmu-miR-129-2-3p
- mmu-miR-615-5p
- mmu-miR-376b-3p
- mmu-miR-335-3p
- mmu-miR-200a-3p
- mmu-miR-466e-3p
- mmu-miR-1943-5p
- mmu-miR-141-3p
- mmu-miR-3071-5p
- mmu-miR-10b-5p
- mmu-miR-466n-3p
- mmu-miR-292a-5p
- mmu-miR-122-5p
- mmu-miR-466d-5p
- mmu-miR-302d-3p
- mmu-miR-362-3p
- mmu-miR-3473a
- mmu-miR-10a-5p
- mmu-miR-669m-3p
- mmu-miR-19b-3p
- mmu-miR-466j
- mmu-miR-295-3p
- mmu-miR-466i-3p
- mmu-miR-3061-3p
- mmu-miR-467g
- mmu-miR-377-3p
- mmu-miR-466a-3p

microRNA set: keratinocyte proliferation (GO:0043616)
